myeloblast
Danio rerio, FishEnrichr library Phenotype GeneRIF Predicted zscore

Set type: genes predicted for the term from their co-expression with genes already linked to it

Genes (74):
adgrg1 aicda ak2 apol1 arl6ip1 blvrb cap1 casp8 caspa ccm2 cd79a cebp1 cebpa cnn2 csrnp1a cxcl11.8 cxcr2 cxcr4b cyp19a1a fam53b fgf23 fgf5 fli1rs gadd45aa galr1a
gata1a gbp4 gdnfa gfi1ab gfi1b ghsra gpr183a gpr84 ifng1r il1b il6r ilk kdm6bb lmo2 lpp mef2aa mmp25b mpx mtf1 myb myd88 myh11a neurog3 nme2b.1 nphs1
npsn pmaip1 poc1b ponzr1 pth4 ptmaa rap1b rnf152 rpl22l1 rpl3 runx3 scinlb selp snx5 spi1b tbx15 tfpi2 tgfb1b tmsb4x tnfrsf1a tnni1a vegfc wasb zfpm1
